Cafe au lait Spots, Multiple
Rattus norvegicus, Rat Genome Database disease ontology annotations

Identifier: DOID:9002182
Parent terms: is a Cafe-au-Lait Spots
Evidence codes: ISO sequence orthology

Genes annotated directly (48):
- Acads (acyl-CoA dehydrogenase short chain): ISO from ClinVar PMID:25741868
- Acta2 (actin alpha 2, smooth muscle): ISO from ClinVar PMID:25741868
- Adamts2 (ADAM metallopeptidase with thrombospondin type 1 motif, 2): ISO from ClinVar PMID:28492532
- Aldh18a1 (aldehyde dehydrogenase 18 family, member A1): ISO from ClinVar PMID:28492532
- Bicd2 (BICD cargo adaptor 2): ISO from ClinVar PMID:23664116
- Chd5 (chromodomain helicase DNA binding protein 5): ISO from ClinVar PMID:25741868
- Chrnb2 (cholinergic receptor nicotinic beta 2 subunit): ISO from ClinVar PMID:26467025
- Clcn7 (Cl-/H+ antiporter 7): ISO from ClinVar PMID:11741829
- Col12a1 (collagen type XII alpha 1 chain): ISO from ClinVar PMID:25741868
- Col5a1 (collagen type V alpha 1 chain): ISO from ClinVar PMID:22696272
- Col9a1 (collagen type IX alpha 1 chain): ISO from ClinVar PMID:25741868
- Dnmt3a (DNA methyltransferase 3 alpha): ISO from ClinVar PMID:28492532
- Fbn2 (fibrillin 2): ISO from ClinVar PMID:24033266
- Flcn (folliculin): ISO from ClinVar PMID:15852235
- Flna (filamin A): ISO from ClinVar PMID:25741868
- Fras1 (Fraser extracellular matrix complex subunit 1): ISO from ClinVar PMID:25741868
- Gfer (growth factor, augmenter of liver regeneration): ISO from ClinVar PMID:25741868
- Gjb2 (gap junction protein, beta 2): ISO from ClinVar PMID:10376574
- Gpr143 (G protein-coupled receptor 143): ISO from ClinVar PMID:16704458
- Igf1r (insulin-like growth factor 1 receptor): ISO from ClinVar PMID:28492532
- Krt9 (keratin 9): ISO from ClinVar PMID:22262370
- Man1b1 (mannosidase, alpha, class 1B, member 1): ISO from ClinVar PMID:24566669
- Map2k2 (mitogen activated protein kinase kinase 2): ISO from ClinVar PMID:24033266
- Mitf (melanocyte inducing transcription factor): ISO from ClinVar PMID:25741868
- Mpo (myeloperoxidase): ISO from ClinVar PMID:15108282
- mt-Co1 (cytochrome c oxidase I, mitochondrial): ISO from ClinVar PMID:15647368
- Myh6 (myosin heavy chain 6): ISO from ClinVar PMID:28492532
- Mylk (myosin light chain kinase): ISO from ClinVar PMID:25741868
- Nf1 (neurofibromin 1): ISO from ClinVar PMID:10094256
- Nlrp3 (NLR family, pyrin domain containing 3): ISO from ClinVar PMID:11687797
- Opa3 (outer mitochondrial membrane lipid metabolism regulator OPA3): ISO from ClinVar PMID:25741868
- Pms2 (PMS1 homolog 2, mismatch repair system component): ISO from ClinVar PMID:17576681
- Ptch1 (patched 1): ISO from ClinVar PMID:25741868
- Pten (phosphatase and tensin homolog): ISO from ClinVar PMID:23161105
- Qrich1 (glutamine-rich 1): ISO from ClinVar PMID:25741868
- Raf1 (Raf-1 proto-oncogene, serine/threonine kinase): ISO from ClinVar PMID:17603482
- Rint1 (RAD50 interactor 1): ISO from ClinVar PMID:25741868
- Ryr1 (ryanodine receptor 1): ISO from ClinVar PMID:25741868
- Scn4a (sodium voltage-gated channel alpha subunit 4): ISO from ClinVar PMID:1310898
- Scn8a (sodium voltage-gated channel alpha subunit 8): ISO from ClinVar PMID:25741868
- Slc6a1 (solute carrier family 6 member 1): ISO from ClinVar PMID:28492532
- Sox5 (SRY-box transcription factor 5): ISO from ClinVar PMID:25741868
- Spred1 (sprouty-related, EVH1 domain containing 1): ISO from ClinVar PMID:17704776
- Stk11 (serine/threonine kinase 11): ISO from ClinVar PMID:25741868
- Tlk2 (tousled-like kinase 2): ISO from ClinVar PMID:28492532
- Trps1 (transcriptional repressor GATA binding 1): ISO from ClinVar PMID:11112658
- Vps13b (vacuolar protein sorting 13 homolog B): ISO from ClinVar PMID:15141358
- Yars2 (tyrosyl-tRNA synthetase 2): ISO from ClinVar PMID:25741868

Genes annotated directly: ISO from ClinVar (13):
- Ash1l (ASH1 like histone lysine methyltransferase)
- Chd8 (chromodomain helicase DNA binding protein 8)
- Tsc1 (TSC complex subunit 1)
- Hivep2 (HIVEP zinc finger 2)
- Hspb1 (heat shock protein family B (small) member 1)
- mt-Atp6 (ATP synthase 6, mitochondrial)
- Hnrnpu (heterogeneous nuclear ribonucleoprotein U)
- Scaf1 (SR-related CTD-associated factor 1)
- Sms (spermine synthase)
- Chd2 (chromodomain helicase DNA binding protein 2)
- Wasf1 (WASP family member 1)
- Sash3 (SAM and SH3 domain containing 3)
- Arid2 (AT-rich interaction domain 2)
